Organism: Homo sapiens
Source: ChEA3, ARCHS4 co-expression library
Content: the 300 genes whose expression follows the factor's most closely across public RNA-seq samples

Co-expressed genes (300):
ZNF8, PLXNA3, RPL23AP31, TRIM53BP, WBP1LP10, ZBTB8B, TCF23, PPARGC1B, RBMY2KP, FOXL2NB, MTND4P9, ZNF716, NPFFR1, GDF5, ZNF774, TMEM105, MRLN, TSLIG3C, TMEM266, WBP1LP12, CYP3A43, DELEC1, FAM221A, U2AF2, KLF2P4,
HCAR1, ZNF169, ZNF793, WBP1LP8, CA5A, ATXN7L3, PKD1L2, NACC1, ZNF99, OR7D2, AP4S1, ZNF556, ACTG1P9, CATSPERG, RPL23AP53, MORN3, KLF2P2, UPF1, PCDHGA8, CINP, KIR3DX1, GTF2IRD2, BLTP2, BAG6, HNRNPL,
ADGRD2, GANAB, ZNF665, NFE2L1, GNB1, F2RL3, MOGAT3, NELFB, HDGF, ARF3, TRAF7, LHFPL5, RBMY2EP, ISY1-RAB43, PDZD7, ZNF785, PPP5D1P, DRC8, EIF4G1, ZNF891, ATP1A4, NFS1, PSPN, CICP27, ZNF568,
PLEKHD1, CATIP, ZNF506, ZNF713, HNRNPUL1, LASP1, TRMT9B, MYH9, MAGI2, IGHD1-1, IGHD1-14, IGHD1-20, IGHD1-26, IGHD1-7, IGHD1OR15-1A, IGHD1OR15-1B, IGHD2-21, IGHD4-11, IGHD4-17, IGHD4-23, IGHD4-4, IGHD4OR15-4A, IGHD4OR15-4B, IGHD5-12, IGHD5-18,
IGHD5-24, IGHD5-5, IGHD5OR15-5A, IGHD5OR15-5B, IGHD6-13, IGHD6-19, IGHD6-25, IGHD6-6, IGHD7-27, IGHVIII-22-2, TRBD1, TRDD1, TRDD2, TRDD3, NMTRS-TGA3-1, TRIM60P10Y, ZNF674, ELOCP4, PBX2, NOP9, WDR1, OLA1P3, KPNB1, IGHD3OR15-3A, IGHD3OR15-3B,
MEIOC, ZNF788P, TSPY21P, ELOCP13, KRTAP5-14P, LINC02210, RAD23B, SMIM31, YWHAEP2, PRRC2A, APH1A, PRPF19, CHMP4B, EYS, TSPY16P, ZBTB8A, GTF2IP7, MTND3P3, HEMK1, MRPS17P1, STMND1, PLA2G4C, FAM120A, IGHD2OR15-2A, IGHD2OR15-2B,
INPPL1, MGAT4B, AMD1P4, KDM5C, TRIM28, EEF2, SPATA6L, ZNF382, MOGS, CCDC38, LRRC59, P2RX5-TAX1BP3, FLII, NICN1, RAB35, SZRD1, TRIM73, GALR1, CDY8P, ELOCP9, MYCBPAP, MCF2L2, ZNF626, PCDHA9, OPRD1,
C5AR2, TPTE2P2, SBF1, HDLBP, CENPB, MINK1, TLN1, MKRN9P, LRRC36, SKP1, MTND4P30, PTGR2, RNF222, PRKCSH, DNAI7, ZDHHC5, TAOK2, TOMM20P3, HIRA, PDCD6IPP2, LRRC49, MTND3P20, LSM14B, IZUMO2, SMIM19,
ZC3H12D, ZNF383, ZNF555, ZNF835, PDE4C, RHBG, OLA1P2, YBX1, KIF6, SLC25A45, ACOXL, ABHD1, CSNK1G2, OTUD6A, HAP1, DAZAP1, CARM1, PRR19, AKT1, TMEM116, SH2D3A, HYKK, LMNB2, IPO7, CEACAM22P,
USP5, NMNAT1, NUGGC, CDC42BPB, METTL6, CAPNS1, ZNF321P, TERB1, ZYG11A, MPLKIP, IDO2, PKM, GCN1, TLCD2, RNFT2, ZNF557, SPIRE2, ZNF843, KRT42P, FAM168B, PPP6R1, PXMP4, HSP90AB7P, DNAJC5, PKD2L2,
PCDHB1, UBTF, HNRNPUL2-BSCL2, ICA1L, EFCAB6, PINLYP, PCBD2, FRG1HP, SEPTIN9, NIM1K, LAMP1, BNIP3P28, SNRNP70, ZNF487, ZNF540, RCC2, PTGES3L, ZNF320, TMEM236, PPP1R9B, GUSBP2, KCTD19, IGKV2D-36, NUCB1, TKT,
FER1L5, PBOV1, ACTN4, TMPRSS11BNL, BCAS4, LRRC37A5P, ACBD7, ASPA, TMEM78, SCAF1, LRRD1, ZDHHC15, TMEM213, KCNJ5, ANKS4B, RGPD5, STPG1, ZFP14, ACOT11, RP1L1, FLNA, GSDMA, ZNF598, ZBTB3, FAM227A

Transcription factor: ZNF596 (zinc finger protein 596)
